# PMC7426400-Data Sheet 1.docx-19-CEBPB CEBPB

Organism: Homo sapiens
Source: Enrichr library Rummagene transcription factors
Set type: gene sets mined from supplementary tables of open-access papers
Resource: https://rummagene.com/

Genes (10):
E2F4, ETS1, FOXP2, HNF4A, MTA3, NFYB, RFX5, SPI1, SUZ12, USF1

Study: PMC7426400
